Organism: Homo sapiens
Source: Enrichr library Rummagene kinases
Set type: gene sets mined from supplementary tables of open-access papers
Resource: https://rummagene.com/

Genes (98):
ACVR2A, AKT1, ALK, APC, ARID1A, ATM, ATR, AURKA, B2M, BCL9L, BRAF, BRCA1, BRCA2, CALR, CANX, CDH1, CDKN1B, CDKN2A, CHD4, CSF1R, CTCF, CTNNB1, DCC, DDR2, DMD,
DOT1L, EGFR, EP300, ERBB2, ERBB3, ERBB4, ESR1, EZH2, FBXW7, FGFR1, FGFR2, FGFR3, FLT3, GATA3, GNA11, GNAQ, GNAS, HNF1A, HRAS, HSPA5, IDH1, IDH2, JAK1, JAK2, JAK3,
KDR, KIT, KMT2C, KRAS, MAGI3, MAP2K1, MAP2K4, MAP3K1, MDM2, MDM4, MET, MLH1, MPL, MTOR, MUC17, NF1, NOTCH1, NOTCH4, NPM1, NRAS, PDGFRA, PDIA3, PIK3CA, PIK3R1, POLD1,
POLD2, POLE, PTEN, PTPN11, RB1, RBM10, RET, RNF43, SMAD2, SMAD4, SMARCB1, SMO, SOX9, SRC, STK11, TAP1, TAPBP, TP53, TSC1, TSC2, VHL, ZFP36L2, ZNRF3

Gene list: PMC8044092-41467 2021 22463 MOESM9 ESM.xlsx-Suppl Data 5-ABL1 ABL1
Study: PMC8044092
